Organism: Mus musculus
Source: MSigDB 2026.2.Mm, GO molecular function

Members (1437):
1700006A11Rik, 2810408A11Rik, A2m, A2ml1, Abca2, Abce1, Abhd5, Abi1, Abl1, Abl2, Abr, Acap1, Acap2, Acap3, Acbd6, Acd, Acrbp, Acsl1, Actb, Actr5, Acvr2b, Adap1, Adap2, Adgrb3, Adgrv1,
Adipoq, Adrm1, Adrm1b, Afap1l2, Agap1, Agap2, Agap3, Agfg1, Agfg2, Agrn, Agt, Ahcyl1, Ahsg, AI182371, Aim2, Ajuba, Akap11, Akap13, Akt1, Akt1s1, Alk, Alkal1, Alkal2, Alox5ap, Als2,
Als2cl, Ambp, Ambra1, Angpt4, Angptl3, Angptl4, Ankle2, Ankrd27, Ankrd28, Ankrd42, Ankrd54, Anp32e, Anxa1, Anxa2, Anxa3, Anxa8, Apaf1, Apba3, Apc, Aph1a, Aph1b, Aph1c, Aplp2, Apoa1, Apoa2,
Apoa4, Apoa5, Apobec1, Apoc1, Apoc2, Apoc3, Apoe, Apoh, App, Arap1, Arap2, Arap3, Areg, Arf1, Arf4, Arfgap1, Arfgap2, Arfgap3, Arfgef1, Arfgef2, Arfgef3, Arhgap1, Arhgap10, Arhgap11a, Arhgap12,
Arhgap15, Arhgap17, Arhgap18, Arhgap19, Arhgap20, Arhgap21, Arhgap22, Arhgap23, Arhgap24, Arhgap25, Arhgap26, Arhgap27, Arhgap28, Arhgap29, Arhgap30, Arhgap31, Arhgap32, Arhgap33, Arhgap35, Arhgap36, Arhgap39, Arhgap4, Arhgap40, Arhgap42, Arhgap44,
Arhgap45, Arhgap5, Arhgap6, Arhgap8, Arhgap9, Arhgdia, Arhgdib, Arhgdig, Arhgef1, Arhgef10, Arhgef10l, Arhgef11, Arhgef12, Arhgef15, Arhgef16, Arhgef17, Arhgef18, Arhgef19, Arhgef2, Arhgef25, Arhgef26, Arhgef28, Arhgef3, Arhgef33, Arhgef37,
Arhgef38, Arhgef39, Arhgef4, Arhgef40, Arhgef5, Arhgef6, Arhgef7, Arhgef9, Arl1, Arl2bp, Arpp19, Arrb1, Asap1, Asap2, Asap3, Aspscr1, Atad3a, Atg13, Atg14, Atp2a3, Atp2b4, Atp6ap1, Atp6v0c, Atp6v0d1, Atp6v1a,
Atp6v1d, Atp6v1e1, Axin1, Azin1, Azin2, B3gat3, Bad, Bag1, Bag2, Bag3, Bag4, Bag5, Bcar3, Bcas3, Bccip, Bcl10, Bcl2a1d, Bcl2l1, Bcr, Bin1, Birc2, Birc3, Birc5, Birc6, Birc7,
Bmi1, Bmp2, Bmp2k, Bmp4, Bmp7, Bod1, Brat1, Brcc3, Brpf1, Bsn, Bst2, Btc, Btk, Btrc, C1qbp, C3, C4a, C4b, C9orf72, Cab39, Cab39l, Cabin1, Calm1, Calm2, Calm3,
Calm4, Calml4, Calu, Camk2n1, Camk2n2, Capn2, Capn3, Casp3, Casp8, Casp8ap2, Cast, Cav1, Cavin4, Cbx8, Ccar2, Ccdc88a, Ccdc88c, Ccl11, Ccl12, Ccl3, Ccl5, Ccl8, Ccna1, Ccna2, Ccnb1,
Ccnb2, Ccnb3, Ccnc, Ccnd1, Ccnd2, Ccnd3, Ccne1, Ccne2, Ccnf, Ccng1, Ccng2, Ccnh, Ccni, Ccnj, Ccnjl, Ccnk, Ccnl1, Ccnl2, Ccno, Ccnq, Ccnt1, Ccnt2, Ccny, Ccnyl1, Ccz1,
Cd109, Cd24a, Cd27, Cd33, Cd40lg, Cd55, Cd55b, Cd83, Cdc20, Cdc20b, Cdc37, Cdc42ep2, Cdca2, Cdk5r1, Cdk5r2, Cdkn1a, Cdkn1b, Cdkn1c, Cdkn2a, Cdkn2b, Cdkn2c, Cdkn2d, Cep43, Cflar, Chm,
Chml, Chn1, Chn2, Chrm4, Cib1, Cimap3, Cip2a, Cit, Cks1b, Cks1brt, Cks2, Clps, Clpsl2, Clpx, Clstn3, Cmya5, Cnep1r1, Cnppd1, Cntrl, Col28a1, Col6a3, Col7a1, Coq8a, Coq9, Cox17,
Cox6a1, Cox6a2, Cp, Cpeb2, Crb2, Crim1, Cry2, Csn2, Csnk2a1, Csnk2b, Cst11, Cst12, Cst13, Cst3, Cst5, Cst6, Cst7, Cst8, Cst9, Csta1, Csta2, Csta3, Cstb, Cstdc1, Cstdc2,
Cstdc4, Cstdc5, Cstdc6, Cstl1, Ctla2b, Ctnnd1, Ctsa, Ctsc, Ctsh, Cwf19l1, Cyb5b, Cyth1, Cyth2, Cyth3, Cyth4, Dab2ip, Dad1, Daxx, Dazap2, Dbf4, Dcp1a, Dcp1b, Ddah1, Ddost, Ddx3x,
Dele1, Dennd10, Dennd1a, Dennd1b, Dennd1c, Dennd2a, Dennd2b, Dennd2c, Dennd2d, Dennd3, Dennd4a, Dennd4b, Dennd4c, Dennd5a, Dennd5b, Dennd6a, Dennd6b, Depdc5, Deptor, Dffa, Dgki, Dgkq, Dgkz, Dis3, Dlc1,
Dmpk, Dmwd, Dnaja3, Dnajc3, Dnmbp, Dnmt3l, Dnttip1, Dock1, Dock10, Dock11, Dock2, Dock3, Dock4, Dock5, Dock6, Dock7, Dock8, Dock9, Dpm2, Dpm3, Dtx3l, Dus2, Dusp19, Dusp22, Dusp3,
Dynll1, Ecsit, Ect2, Ect2l, Eed, Eef1a1, Eef1b2, Eef1d, Efcab11, Efnb2, Egf, Egfr, Egln1, Eif2b1, Eif2b2, Eif2b3, Eif2b4, Eif2b5, Eif5, Elmo1, Elmod1, Elmod2, Elp2, Elp3, Elp4,
Ensa, Entrep1, Epo, Eppin, Eps8l1, Eps8l2, Eps8l3, Erbb3, Ercc5, Ercc6, Ereg, Etaa1, Etfrf1, Evi5, Evi5l, Exph5, Ezhip, Fabp4, Faf2, Fam20a, Fam210a, Fam47e, Farp1, Farp2, Fbln1,
Fbxo43, Fbxo5, Fbxo8, Fbxw7, Fermt2, Fetub, Fgd1, Fgd2, Fgd3, Fgd4, Fgd5, Fgd6, Fgf13, Fip1l1, Flcn, Fn1, Fnip1, Fnta, Fntb, Foxl2, Fry, Fst, Furin, Fxn, Fyn,
Fzr1, Gapdh, Gapdhrt, Gapdhrt2, Gapvd1, Garnl3, Gas6, Gbf1, Gbp2, Gbp2b, Gbp5, Gchfr, Gckr, Gclm, Gcn1, Gdf2, Gdi1, Gdi2, Ghr, Ghrl, Gipc1, Git1, Git2, Glmn, Gm10267,
Gm1527, Gm2a, Gm36368, Gm58496, Gmip, Gmppa, Gna11, Gna12, Gnai1, Gnaq, Gnas, Gnaz, Gnb1, Gnb5, Gngt1, Gopc, Gpc3, Gpihbp1, Gpr158, Gprc5a, Gprc5b, Gprc5c, Gprc5d, Gpsm1, Gpsm2,
Gpsm3, Grb2, Grem1, Gripap1, Grm5, Grm7, Grpel1, Grpel2, Grtp1, Gskip, Gstp1, Gtf2f1, Guca1a, Guca1b, Guca2a, Guca2b, Hbegf, Hc, Hdac6, Hexim1, Hexim2, Hmgb1, Hmgcr, Hnrnpc, Hopx,
Hps1, Hps4, Hras, Hrg, Hsp90aa1, Hsp90ab1, Hsp90b1, Hspa4, Hspa4l, Hspa5, Hspb1, Hspbp1, Hspd1, Hsph1, Htr2a, Htr2b, Htra2, Hyal2, Hyou1, Ibtk, Idh3g, Ifit1, Ifit1bl1, Ifit1bl2, Igbp1,
Igbp1b, Igf1, Igf2, Igfbp2, Igfbp3, Igtp, Il6st, Inca1, Ing2, Inhca, Inka1, Inka2, Insr, Iqgap1, Iqgap2, Iqgap3, Iqsec1, Iqsec2, Iqsec3, Irgm1, Irgm2, Irs1, Irs2, Irs3, Irs4,
Itga1, Itgb1bp1, Itih1, Itih2, Itih3, Itih4, Itih5, Itih6, Itprip, Itsn1, Itsn2, Jun, Kalrn, Kat2b, Katnb1, Kdm5a, Kidins220, Klf4, Kndc1, Kng1, Kng2, Krit1, Krtcap2, Lamtor1, Lamtor2,
Lamtor3, Lamtor4, Lamtor5, Lars1, Lck, Lekr1, Lgals3, Lgals9, Lgmn, Limk1, Llgl1, Llgl2, Lmtk2, Lrcol1, Lrp6, Lrrc78, Lrrk2, Ltc4s, Ltf, Ltk, Lxn, Lyn, Macroh2a1, Madd, Malt1,
Mansc4, Map2k1, Map2k2, Map3k12, Map3k13, Map3k20, Mapk8, Mapk8ip2, Mapre3, Mapt, Mat2b, Mbip, Mcf2, Mcf2l, Mcrs1, Mdm4, Men1, Mgat5, Mgst2, Mid1ip1, Mlh1, Mlst8, Mmp25, Mnat1, Mob1a,
Mob1b, Mob2, Mob3a, Mob3b, Mob3c, Mon1a, Mon1b, Mon2, Mrln, Msh2, Mstn, Msx3, Mt3, Mtcp1, Mtmr9, Mtss2, Mug1, Mug2, Mug5, Mycbp2, Myo9a, Myo9b, Myoz1, Naa15, Naa16,
Naa25, Naip1, Naip2, Naip5, Naip6, Nanos1, Nanos2, Nanos3, Nap1l2, Nbn, Ncf1, Ncf2, Ncf4, Nck1, Nckap1l, Ncor1, Ncor2, Ncs1, Ncstn, Ndufa4l2, Nek9, Nelfa, Nelfb, Nelfcd, Nelfe,
Net1, Nf1, Ngb, Ngef, Ngf, Ngp, Nherf4, Nkx3-1, Nlrc4, Nlrp1a, Nlrp1b, Nlrp2, Nlrp3, Nol3, Nolc1, Nos2, Notch1, Noxa1, Noxo1, Npm1, Nppa, Nppc, Nprl2, Nrdc, Nrg1,
Nrp1, Nsmaf, Nucb1, Nucb2, Nupr1, Oas1d, Oaz1, Oaz2, Oaz3, Obscn, Ocrl, Odc1, Ophn1, Otub1, P2rx7, Pabir1, Pabir2, Pabir3, Pak1ip1, Pak2, Papln, Park7, Parp1, Parp16, Parp6,
Parp8, Parp9, Parva, Pcna, Pcolce, Pcolce2, Pcp2, Pcsk1n, Pcsk5, Pdcd5, Pde6d, Pde6g, Pde6h, Pde8a, Pdgfb, Pdgfra, Pdgfrb, Pdpk1, Pdzd11, Pelo, Pex12, Pfn1, Phactr4, Phpt1, Pif1,
Pik3ca, Pik3ip1, Pik3r1, Pik3r2, Pik3r3, Pik3r5, Pik3r6, Pim1, Pin1, Pin1rt1, Pinlyp, Pinx1, Pja2, Pkia, Pkib, Pkig, Plaa, Plaur, Plcb1, Plcd4, Plce1, Plcg1, Plek, Plekhg1, Plekhg2,
Plekhg3, Plekhg4, Plekhg5, Plekhg6, Pold2, Polg2, Polr2a, Por, Pot1a, Pot1b, Ppard, Ppef2, Ppif, Ppme1, Ppp1r10, Ppp1r11, Ppp1r12a, Ppp1r12b, Ppp1r12c, Ppp1r14a, Ppp1r14b, Ppp1r14bl, Ppp1r14c, Ppp1r14d, Ppp1r15a,
Ppp1r15b, Ppp1r16a, Ppp1r16b, Ppp1r17, Ppp1r1a, Ppp1r1b, Ppp1r1c, Ppp1r2, Ppp1r26, Ppp1r3b, Ppp1r7, Ppp1r8, Ppp1r9b, Ppp2r1a, Ppp2r1b, Ppp2r2a, Ppp2r2b, Ppp2r2c, Ppp2r2d, Ppp2r3a, Ppp2r3d, Ppp2r5a, Ppp2r5b, Ppp2r5c, Ppp2r5d,
Ppp2r5e, Ppp3r1, Ppp3r2, Ppp4r1, Ppp4r2, Ppp4r3a, Ppp4r3b, Ppp4r3c1, Ppp4r3c2, Ppp4r4, Ppp5c, Ppp6r1, Ppp6r2, Ppp6r3, Ppt1, Prdm14, Prdx3, Prdx5, Preb, Prex1, Prex2, Prkag1, Prkag2, Prkag3, Prkar1a,
Prkar1b, Prkar2a, Prkar2b, Prkcd, Prkce, Prkch, Prkd1, Prkra, Prkrip1, Prnp, Prpsap1, Prpsap2, Prr3, Prr5, Prr5l, Prss22, Psap, Psd, Psd2, Psd3, Psd4, Psenen, Psmc3ip, Psmd1, Psmd14,
Psmd2, Psmd3, Psme1, Psme2, Psme3, Psme4, Psmf1, Pten, Ptn, Ptp4a2, Ptpa, Ptprb, Ptprc, Pttg1, Pycard, Pygo2, Pzp, Qars1, Rab13, Rab29, Rab3gap1, Rab3gap2, Rab3il1, Rab3ip, Rabep1,
Rabep2, Rabgap1, Rabgap1l, Rabgef1, Rabif, Rac2, Racgap1, Rack1, Rad50, Rad51ap1, Raf1, Ralbp1, Ralgapa1, Ralgapa2, Ralgapb, Ralgds, Ralgps1, Ralgps2, Ramac, Ramacl, Ranbp10, Ranbp2, Rangap1, Rangrf, Rap1a,
Rap1gap, Rap1gap2, Rap1gds1, Rapgef1, Rapgef2, Rapgef3, Rapgef4, Rapgef5, Rapgef6, Rapgefl1, Rara, Rarres1, Rasa1, Rasa2, Rasa3, Rasa4, Rasal1, Rasal2, Rasal3, Rasgef1a, Rasgef1b, Rasgef1c, Rasgrf1, Rasgrf2, Rasgrp1,
Rasgrp2, Rasgrp3, Rasgrp4, Rasip1, Rbck1, Rcan1, Rcan2, Rcan3, Rcc1, Rcc1l, Rd3, Reck, Renbp, Rgcc, Rgl1, Rgl2, Rgl3, Rgn, Rgp1, Rgs1, Rgs10, Rgs11, Rgs12, Rgs13, Rgs14,
Rgs16, Rgs17, Rgs18, Rgs19, Rgs2, Rgs20, Rgs21, Rgs3, Rgs4, Rgs5, Rgs6, Rgs7, Rgs8, Rgs9, Rheb, Rhebl1, Rhoh, Ric1, Ric8a, Ric8b, Rictor, Rin1, Rin2, Rin3, Ring1,
Rinl, Rnh1, Rock2, Rp2, Rpgr, Rpl11, Rpl23, Rpl37, Rpl5, Rplp1, Rplp1rt, Rps15, Rps20, Rps7, Rptor, Rtkn, Rubcn, Samd15, Sap30bp, Sav1, Sbf1, Sbf2, Scg5, Sdhaf4, Sec14l2,
Sec23a, Sec23b, Sec61b, Septin2, Serinc1, Serinc2, Serinc5, Serpina10, Serpina11, Serpina12, Serpina16, Serpina1a, Serpina1b, Serpina1c, Serpina1d, Serpina1e, Serpina1f, Serpina3a, Serpina3b, Serpina3c, Serpina3f, Serpina3g, Serpina3i, Serpina3j, Serpina3k,
Serpina3m, Serpina3n, Serpina5, Serpina6, Serpina7, Serpina9, Serpinb11, Serpinb12, Serpinb13, Serpinb1a, Serpinb1b, Serpinb1c, Serpinb2, Serpinb3a, Serpinb3b, Serpinb3c, Serpinb3d, Serpinb5, Serpinb6a, Serpinb6b, Serpinb6c, Serpinb6d, Serpinb6e, Serpinb7, Serpinb8,
Serpinb9, Serpinb9b, Serpinb9c, Serpinb9d, Serpinb9e, Serpinb9f, Serpinb9g, Serpinb9h, Serpinc1, Serpind1, Serpine1, Serpine2, Serpine3, Serpinf1, Serpinf2, Serping1, Serpinh1, Serpini1, Serpini2, Sesn2, Sfrp2, Sgsm1, Sgsm2, Sgsm3, Sh2d3c,
Sh3bp1, Sh3bp4, Sh3bp5, Sh3bp5l, Sh3glb1, Sh3pxd2a, Sh3pxd2b, Siglech, Sil1, Simc1, Sipa1, Sipa1l1, Sipa1l2, Sipa1l3, Sirpa, Sirt1, Sirt6, Ski, Skp1, Slc27a1, Slc38a9, Slc39a10, Slco1a7, Slco1a8, Slco5a1,
Slco6d1, Slit2, Sln, Slpi, Slx4, Smap1, Smap2, Smcr8, Smo, Smr2, Smr2l, Smr3a, Smtnl1, Snap91, Snca, Socs1, Socs3, Socs5, Sorl1, Sos1, Sos2, Spata13, Spdya, Spink1, Spink10,
Spink12, Spink14, Spink2, Spink4, Spink5, Spink6, Spink7, Spint1, Spint2, Spint3, Spint4, Spint5, Spock1, Spock2, Spock3, Spred1, Spred2, Spry1, Spry2, Spry4, Src, Srgap1, Srgap2, Srgap3, Ssbp1,
Stap1, Stard13, Stard8, Stfa1, Stfa2, Stfa2l1, Stfa3, Stk11, Strada, Stradb, Strit1, Stx4a, Stxbp5, Stxbp5l, Styx, Styxl1, Sumf2, Supt4a, Supt4b, Supt5, Suz12, Svbp, Syde1, Syde2, Syngap1,
Tab1, Tagap, Tank, Taok1, Tbc1d1, Tbc1d10a, Tbc1d10b, Tbc1d10c, Tbc1d12, Tbc1d13, Tbc1d14, Tbc1d15, Tbc1d16, Tbc1d17, Tbc1d2, Tbc1d20, Tbc1d21, Tbc1d22a, Tbc1d25, Tbc1d2b, Tbc1d30, Tbc1d4, Tbc1d5, Tbc1d7, Tbc1d8,
Tbc1d8b, Tbc1d9, Tbc1d9b, Tbcd, Tbck, Tcl1, Tcl1b1, Tcl1b2, Tcl1b3, Tcl1b4, Tcl1b5, Ten1, Tesc, Tesk1, Tex24, Tfpi, Tfpi2, Tgfb1, Tgfbr2, Tgm2, Thada, Thbs1, Thg1l, Thrsp, Thy1,
Tiam1, Tiam2, Tifab, Timeless, Timm50, Timp1, Timp2, Timp3, Timp4, Tiprl, Tmbim6, Tmem225, Tmx1, Tnfaip8, Tnfrsf10b, Tnfsf14, Tnks, Tnks1bp1, Tns3, Tom1l1, Topbp1, Tprn, Tpx2, Trappc1, Trappc10,
Trappc3, Trappc3l, Trappc4, Trappc9, Trem2, Trib1, Trib2, Trib3, Trim27, Trio, Trir, Trmt112, Trp53, Tsacc, Tsc2, Tsfm, Ttn, Txnip, Ube2l3, Ube2n, Ube3d, Uchl5, Ucn, Ugt1a1, Ugt1a2,
Ugt1a6a, Ugt1a6b, Ugt1a7c, Ugt1a8, Ugt1a9, Umodl1, Uri1, Usp14, Usp6nl, Utp14a, Utp14b, Uvssa, Vac14, Vav1, Vav2, Vav3, Vcp, Vegfa, Vil1, Vps9d1, Vrk3, Vsir, Wap, Wars1, Washc1,
Wbp11, Wdr20, Wdr20rt, Wdr4, Wdr41, Wdr48, Wdr6, Wdr81, Wdr91, Wdtc1, Wfdc1, Wfdc10, Wfdc11, Wfdc12, Wfdc13, Wfdc15a, Wfdc15b, Wfdc16, Wfdc17, Wfdc18, Wfdc2, Wfdc21, Wfdc3, Wfdc5, Wfdc6a,
Wfdc6b, Wfdc8, Wfdc9, Wfikkn1, Wfikkn2, Wnk1, Wnt11, Wrnip1, Xiap, Xrcc4, Ywhab, Ywhae

Gene set: GOMF_ENZYME_REGULATOR_ACTIVITY
enzyme regulator activity
Exact source: GO:0030234
